Gene list: dose-response-relationship-drug
Species: Homo sapiens
Database: Harmonizome dataset Phosphosite Textmining Biological Term Annotations
Set type: biological term
Association: protein-biological term associations by occurrence of biological term in abstracts of publications describing phosphosite on protein
Measurement: association by text-mining

Genes (512):
RALBP1, RPS6KB1, NKX2-1, NEU3, RPLP2, SDC4, MAP2K4, BCL2L11, PTGIR, ETS2, WNK2, MEF2A, NCOA3, PTPN18, OPRK1, CALD1, KCNMA1, ITGB3, PCBP2, WIPF1, PRKCZ, F2R, C5AR1, HDAC5, KCNJ2,
EIF4EBP1, EP300, DGKK, CACNA1B, VIPR1, G3BP1, HSP90AB1, SYK, RASSF1, CTNNB1, GLI1, NDRG1, MAP9, IKBKG, VASP, BCR, OPRD1, PAK1, JAK1, TRPV1, INSR, ERBB2, POLR2A, CNN1, PRKACA,
H2BC3, MC4R, KCNJ1, CDK5, STMN1, CCND1, STAT5B, BIK, STK4, THOC5, GRIN1, CSNK2A1, GRIN2B, CDCA5, SSB, NSF, ABCB1, ALOX5, GPHN, DCTN1, TK1, KSR1, CSF3R, MCM2, ENOSF1,
PRKCB, MAP3K11, PDE4A, ATXN1, TFAM, ATIC, EIF4G1, WNK1, PIN4, RB1, LASP1, SPTLC1, PRKD1, SLC12A3, SMC1A, MPIG6B, MAPK1, YWHAH, ELAVL1, PTK2B, CAMK4, NME1, ATF2, H2AC13, KDR,
INPP5D, SIAH2, CDK1, SLC10A2, GP1BB, NR4A1, NFKBIA, PML, BRCA1, UPF1, SNAP25, MAPK8, EZR, BIRC5, STXBP1, PRKCI, TNNI3, SNCAIP, CASS4, CSNK1A1, YAP1, TXN, MDC1, SNAP91, LRRK2,
RPS6KA5, STAR, SYN1, ERBB4, FGB, PTPN1, JUP, ATF1, POU1F1, PRKAA2, MAPK3, SPTAN1, AURKB, PDGFRB, KCNJ11, OPRM1, CHRNA7, ADD1, CALM1, CRKL, MDM2, EEF2, CASP7, KCNK18, TRIM28,
MKNK1, BCAR1, KCNQ1, NHERF1, OCLN, PTEN, RGS2, CACYBP, HCK, ADRB2, HTR2C, TBC1D4, CBL, RELA, CRYAB, SLC29A1, GAP43, RAD51, PPP1CA, CASR, ARPP21, BAD, ZAP70, CD4, EIF4E,
NET1, GOLGA2, PRC1, STAT3, PPP1R14C, GATA3, SGK1, CDC25A, KRT18, RIMS1, STAT1, PTPRG, VIM, RPS6KA1, WWOX, NOS2, LRP1, ABL1, CASP9, CDK9, KIT, PHF8, NACA, ABCC1, PRKCD,
EIF2AK3, CD84, FANCD2, WASL, CPT1A, TGFB1I1, CASP6, AQP2, LMTK1, TACC3, RAP1GAP, LCP1, AURKA, CDK10, TSC2, KRT19, TBK1, L1CAM, FOXO3, WEE1, RIPK4, ATP5PD, TCF3, CAT, STAT6,
CACNA1C, SLC6A3, NOS3, GRIN2A, ARHGEF7, HDAC4, ACVR1B, SRC, BRIP1, SYNGAP1, HMGA2, RACK1, GRK2, HDAC9, MET, ALDH1L1, PPP1R1B, RARA, NPHS1, FGF2, KLC2, IRS1, P2RX6, PFN1, NR5A2,
ORC2, FADD, MAPK7, PLCG1, PPARG, STAT4, ACACA, PLA2G4A, NBN, FLT3, NOLC1, CSNK1E, MPZL1, EGFR, BRCA2, EEF2K, PRKAR2A, DCLRE1C, MVP, GSK3B, SREBF1, GATA4, PPP2R5C, TRPC3, PLCG2,
SORL1, ERBB3, MAP2K3, CDH5, MEF2C, SLC9A3, CRMP1, LCK, CYP3A4, PXN, H3-3B, BAX, TH, MAP2K2, IKBKE, NTRK2, CAMK2B, NCF1, PIP5K1C, DCK, VCL, PPP1R14A, KCNQ2, MAPKAPK2, VRK1,
HNRNPA1, H3C1, ATM, AR, KRT8, RAF1, CREB1, GNB1, DDX5, PPP1R12A, H3-3A, DAPK1, GRIA2, DUT, GRIA3, GRB2, CDK16, SSTR2, ABCG2, SMAD3, PDE6G, MAPK14, NFATC2, PPP1R1A, LGALS3,
LIMK1, RGS7, KAT7, YWHAB, ESR1, PGR, ANXA1, NEUROD1, PRKAA1, TGFBR1, ADAM17, IKBKB, AATF, PTK2, MYL12B, CD46, FOXO1, BCL2, ADD2, LY6G6F, PDX1, NAGK, FSCN1, LCP2, EPOR,
CDKN1A, STK11, NFE2L2, GUK1, HSPB1, FOSB, TOP1, PTTG1IP, TOP2A, JUN, CDK2, FBXW7, NTRK1, PA2G4, PDE5A, JAK2, GTF2I, LATS2, ARRB1, CRK, SMAD2, E2F1, PLN, INPPL1, BANP,
TNK2, PPP1R3B, GSTP1, CDCP1, MAPT, NPM1, CTTN, PRKCE, PDE4D, BCKDHA, ATP1A1, PPP1R14B, SASH3, RET, CCR5, RPS6, GRM1, PEAR1, MARCKS, DAPP1, GSK3A, SLC25A5, GNAQ, BMX, STMN2,
RAD9A, CARM1, ATR, PDHA1, CAMK1, CCND3, CEACAM1, CDC25C, RXRA, HSF1, EPHB6, GPI, TRPC6, PIK3CG, GYS1, KCNJ5, MMP14, MAP1B, MCL1, AKT1, CAMK2A, YES1, DOK1, PRKCQ, RPA2,
DOK2, KRT20, IGF1R, P2RX3, NCAM1, LAT, TARDBP, EPB41, PRKDC, NFKB1, EIF2AK1, BEST1, CHUK, SSH1, PLCB3, GRIA1, ELK1, CAV1, SLC6A4, AKT1S1, CASP1, CCKAR, CDH1, PDPK1, HTR1A,
RGS14, EIF2S1, RYR2, CACNG2, MPL, BARD1, TWIST1, ADK, DUSP1, CACNA1D, CASQ2, BCL2L1, MYC, KCND2, PTPN12, GFPT2, PIN1, CEBPB, MAPK9, SLC38A3, PPP2CA, HMGB1, OXSR1, STK39, H2AX,
TP63, PIK3R1, PRL, CHEK2, PRKCG, SLC12A1, HMGA1, GJA1, NR1I2, RAD52, CLDN7, MAP2K1, HTT, SHC1, TP53, MTOR, PRKCA, MCU, GAB2, FYN, CFL1, PECAM1, MAP3K5, KCNJ3, ANXA2,
STAT5A, CDKN1B, ZBTB4, NR1I3, STXBP3, MYL9, XIAP, SLC12A2, PPARA, CHEK1, NCOR2, PITPNA
